L-arginine catabolic process
Dictyostelium discoideum, Gene Ontology annotations

The chemical reactions and pathways resulting in the breakdown of L-arginine.

Identifier: GO:0006527
Synonyms: arginine breakdown; arginine catabolism; arginine degradation
Parent terms: is a arginine metabolic process; is a amino acid catabolic process; is a proteinogenic amino acid catabolic process
Aspect: biological process
Evidence codes: IBA biological aspect of ancestor

Genes annotated directly (1):
- oatA (ornithine 5-aminotransferase): involved in, IBA
